# CK2A1/CSNK2A1

Organism: Homo sapiens
Source: PTMsigDB
Category: kinase substrate sites curated by PhosphoSitePlus

Substrates and sites (282):
- AATF (apoptosis antagonizing transcription factor): S320; S321; S155; S288
- ABCA1: S1255; T1243; T1242
- ABCC1 (ATP binding cassette subfamily C member 1 (ABCC1 blood group)): T249
- ABCF1: S140; S109
- ACE (angiotensin I converting enzyme): S1299
- ACE2: S787
- AIP: S43
- AKT1: S129
- AKT2: S131
- AMPH: T387; T350
- ANP32A: S158; S204
- ANP32B: T244
- APOE: S314
- ARNT: S77
- ARRB2: T382
- ATF1: S47; S36; S41; S50; S51
- ATF4: S184; S215
- ATXN3: S347; S335; S236
- BCAM: S598
- BIK: S35; T33
- BIRC5: T48
- BRCA1 (BRCA1 DNA repair associated): S1572
- BRMS1: S30
- C1R (complement C1r): S206
- CALU: T73
- CAPZA1: S9
- CARD9: T531; T533
- CASP2: S157
- CASQ2: S385; S393
- CAST: S655
- CAV2: S36; S23
- CBX1: T51
- CCNF (cyclin F): S621
- CCNH: T315
- CD5: S482; S485; S483
- CD6: S482; S484; S480
- CDC25B: S187; S186
- CDC25C: T236
- CDC27: S154
- CDC34: S203; S222; T233; S231; S236
- CDC37: S13
- CDH1: S850; S853; S847
- CDK1: S39
- CDKN1B: S83
- CEBPD: S57
- CERS4 (ceramide synthase 4): S342; S349; S350; S347
- CERS5: S356; S350; S355; S354
- CERS6 (ceramide synthase 6): S347; S341; S346; S345
- CETN1: T138
- CETN2: T138; S158
- CFTR: T421; S427; S511; S422
- CHD4 (chromodomain helicase DNA binding protein 4): S310; S308; S428
- CLIP1: S1364
- COL17A1: S544; S542
- CORO1C: S463
- CREB1: S97; S94
- CREB3: S46
- CSNK2A1: Y182
- CSNK2B: S3; S2
- CTDP1: S942; T584; S575; S944; S740
- CTNNA1: S641
- DAXX: S737; S739
- DDHD1 (DDHD domain containing 1): S104
- DDIT3: S31; S30; S14; S15
- DHFR: S145; S168
- DLG3: S295
- DNAJB2: S247; S250; S264
- DNMT3A (DNA methyltransferase 3 alpha): S390; S393
- DPF3: S348
- DTD1: S194; S204; S196; T187; S205; S181; S197; S179; S182
- ECD: S503; S518; S505
- ECE1: S20; S18; T9
- EEF1D: S162
- EHMT2 (euchromatic histone lysine methyltransferase 2): S211
- EIF2S2: S2; S67
- EIF3J (eukaryotic translation initiation factor 3 subunit J): S127
- EIF4EBP1: S112
- EIF4G1: S1239
- EIF4G2: S902
- EIF5: T207; S390; T208; S389
- ERCC3: S751
- ESR1: S282; S167; S559
- EXOSC9: S394; S392
- F5: S720
- FAF1: S291; S289
- FANCD2 (FA complementation group D2): S891; S898; S886; S882; T884; T896
- FGA: S542; S609
- FGF14: S230; S228
- FMR1: S500
- FN1: S2384
- FNIP1: S946; S939; S938; S948; S941
- FOSB: S27
- FTO: T150
- FUNDC1 (FUN14 domain containing 1): S13
- FURIN: S775; S773
- G3BP1: S149
- GADD45GIP1: S221
- GBF1: S297; S292
- GCH1 (GTP cyclohydrolase 1): S81
- GGA1 (golgi associated, gamma adaptin ear containing, ARF binding protein 1): S355
- GMFB: S53
- GMNN: S184
- GPI: S185
- GRB14: S362; S358; S370; S366
- H2AX: Y57
- HCLS1: T16; T23
- HDAC1: S423; S421
- HDAC2: S394
- HDAC3: S424
- HDAC6 (histone deacetylase 6): S458
- HES6: S183
- HHEX: S163; S177
- HMGA1: S92; S91; S103; S102
- HMGN1: S99; S89; S8; S86; S7
- HNRNPA1: S199
- HNRNPC: S260
- HOXB7: S133; T203; T204; S132
- HSP90AA1: S263; S726; T725; T36
- HSP90AB1: S718; S226; S255
- HTT: S13; S16
- IFI16: S132
- IGF2R: S2484; S2409
- IGFBP1: S144; S126; S194
- IGFBP3: S194; S140; S138
- IL16: S743
- IP6K2: S356; S347
- JUN: S243; S249; T231
- KDM1A: S137; S131
- KIR3DL1: S388; S385
- L1CAM: S1181; T1172
- LEF1: S61; S42
- LIG1: S66
- MAPK1: S246; S248
- MAPK9: S407; T404
- MAPRE2: S236
- MAT1A: S114
- MAX: S2; S11
- MAZ: S460
- MCM2: S41; S13; S108; S40; S53; S139; S27
- MDC1: S218; S402; S299; S329; T220; T378; T404; T331; T455; S453; T301; S376
- MDM2: S260; S269
- MECOM: S858; S538
- MEF2A: S289
- MLH1: S477
- MME: S6
- MRE11: S688; S558; S561; S649; S689
- MRTO4 (MRT4 homolog, ribosome maturation factor): S235; S229; S233
- MUS81: S87
- MYB: S12; S11
- MYBL1: S7
- MYBL2: T18
- MYC: S252; S249; S250; S347; S348
- MYCN: S261; S263
- MYF5: S133; S49
- MYH10: S1956; S1952; T1960; S1965; S1975
- MYH2: S1921
- MYH9: S1916; S1943
- MYL12B: T135
- NASP: S158
- NCAPG (non-SMC condensin I complex subunit G): S975; S973
- NCAPH: S570
- NCF1: S348; S283; S208
- NCOA2: S493; S499; S487; S469
- NCOR1: S2436
- NCOR2: S2511
- NFKBIA: S36; S283; S288; S293; T291; T299; S32
- NFKBIB: S313; S315
- NOL3: T149
- NOTCH1 (notch receptor 1): S1900
- NPHP1: S126; S121; S123
- NPM1: S125
- NR1H3: S198
- NR3C2: S111; S459
- NR4A1: S152
- OCLN: T404; S408; T400
- OTUB1: S16
- OTUD5: S177
- P0C0S8: Y57
- P0DMV8: T636
- P0DP23: S102; S82; T80; T118
- P35226: S110
- PACS1: S278
- PAK1: S223
- PAWR: S231
- PAX3: S205
- PDCD5 (programmed cell death 5): S119
- PDCL: S296; S25; S19; S18; S20
- PDIA6: S22; S428
- PER2: S696; S700
- PGK1: S256
- PGR: S81
- PHF8: S854
- PIAS1: S467; S466; S468
- PIK3R1: S608
- PIN4 (peptidylprolyl cis/trans isomerase, NIMA-interacting 4): S19
- PIP4K2A: S304
- PKD2: S812
- PLD1: S611; S610
- PML: S565; S560; S561; S562
- PPP1R2: S87; S121; S122
- PPP1R2B: S121; S127; S122
- PRPF3: T494
- PSEN2: S9; S330; S7; S335
- PSMD3: S6
- PTEN: S380; S385; S370; T383; T382
- PTGES3: S113; S118
- PTPRCAP (protein tyrosine phosphatase receptor type C associated protein): S153
- RAD1: S280; S282
- RAD17 (RAD17 checkpoint clamp loader component): S678
- RAD51: T13
- RAD9A: S341; S387
- RANGAP1: S358
- RELA: S529
- RGS19: S24
- RIGI: S854; T770; S855
- RIOK1: T410
- RNF7: T10
- RNPS1: S53
- RPAP3: S119; S116; S121
- RPS6KA4: S324
- RPS6KA5: S760; S757; T793; S759; S758
- RRAD: S257; S273; S214; S290; S299
- RRN3: S170; S172
- SAT1 (spermidine/spermine N1-acetyltransferase 1): S146; S149
- SEC63: S748; S574; S576
- SEPTIN2: S218
- SERINC3: S380; S383
- SERPINF1: S24; S114
- SET (SET nuclear proto-oncogene): S9
- SHOX: S106
- SIRT1: S661; S659
- SIRT6: S338
- SLBP: T61
- SLC29A1: S254
- SLC3A2: S408; S527; S406; S531; S410
- SLC9A5: S712; S702; S711; S709; T714
- SLITRK1: S695
- SMC3: S1067
- SNAI1: S92
- SNCA: S129
- SPTBN1: S2110; T2159
- SQSTM1: S403
- SRF: S85; S79; S83; S77
- SRPK1: S555; S51
- SSB: S366
- SSRP1: S510; S688; S657
- STARD10: S284
- STAT1: S727
- STC2: S288
- STX1A: S14
- TARDBP: S379; S410; S409
- TCOF1: T210
- TELO2: S487; S491; S485
- TERF1: T122
- TFAP2A: S429
- TFPI: S30
- TINF2: S396
- TLE1: S239; S253
- TNFAIP1: S278; S280
- TOP1: S506; S10
- TOP2A: S1525; S1469; S1365; S1377
- TP53: S46; S6; T150; T155; S392; S149; T55
- TSPY1: T300
- TTI1: S828
- TUBB3: S444
- TWIST1: S20; S18
- TYMS: S124
- UBE2R2 (ubiquitin conjugating enzyme E2 R2): S233
- UIMC1: S44; S46
- USP7: S18
- VDR: S208
- VHL: S43; S33; S38
- VTN: T76; T69
- WAS: S483; S484
- WASF2 (WASP family member 2): S497; S484; S488; S482; S489
- WEE1: S121
- XPC: S94; S129
- XRCC1: T488; S421; S418; S416; S408; S485; S475; S578; S525; S410; T523; S518; S409; T519; Y515
- XRCC4: T233
- YWHAQ: S232
- YY1: S118
- ZC3H8: T32
